ZNF585B (zinc finger protein 585B)
Homo sapiens, ChEA3 tissue library, brain

Content: genes co-expressed with the factor in samples of this tissue

Co-expressed genes (300):
FRK, TMEM212, RP11-536C10.3, ZNF471, ADAM32, XAF1, KYNU, FAM228B, SPTLC3, FCRL5, TRAPPC3L, SHISA9, FAM241A, FBXO15, SFT2D2, MYLK3, KLRD1, CCDC125, MIPOL1, RPAP2, RP11-749H20.3, NOPCHAP1, HTN1, ACOT11, SULT1B1,
KCNE4, TIGD1, ASTN2, CFAP69, CFLAR, TCAF2, FSIP2, ZC3H11D, INTU, POTEC, WDPCP, CYSLTR1, ODF2L, CCDC144A, REL, TPH2, SZT2, MAB21L3, ABCA9, ATP10B, NXNL2, GADL1, ALPK1, C4BPB, ADAMTSL3,
POU2AF1, MORC4, ERVW-1, KIAA1328, ATXN3, KPNA5, NEDD4, TBC1D8B, BLOC1S6, ANKRD36, REXO1L1P, CCDC122, CCDC169, ANKRD36C, ARHGAP15, SPATA6L, CYP3A5, ANKRD36B, AL023806.1, PARP15, ABCC9, TMEM45A, ATP9B, CLN5, CCDC144BP,
RDH16, ZSCAN30, SOD2, TOGARAM2, TPRXL, HTN3, LST1, HLA-DQA1, SPP2, FAM153B, TFPI, B4GALNT2, ASB3, ANKRD36BP2, APOL4, HLA-V, RASEF, IGFL4, LINC02898, RP11-455G16.1, AP002962.1, ABCA6, AKR1B15, PUS7L, RP11-47I22.4,
KLF8, MAGI2, PGM5P2, RP11-153M7.3, GLB1L3, AC008072.1, CSPG4P12, BDP1, HELB, GBP4, KCNK6, MCF2L2, CCDC88A, OLA1P3, CYB5R4, MBD5, CFAP54, ANKRD20A5P, UGGT2, BAZ2B, EPPIN, ASB4, SLFN12L, PPP1R12A, SCART1,
MTRFR, CCDC144CP, KCNV1, MROH7, MUC20, DMAC1P1, ZNF638, CCDC30, ZNF37BP, STK3, ABO, RP1-130L23.1, LCLAT1, RP11-216M21.1, OPRM1, OPHN1, ZNF37A, PEAK1, ANKRD20A3P, CYP46A1, TECRL, TPTEP1, FAM153CP, TNRC6B, TMEM182,
ZNF493, KIR3DX1, PCDHA4, FMO5, CHD9, GPR137C, FBXL20, ACSM2A, AL596220.1, GALR1, RP11-124L9.2, TTN, PNISR, AHI1, MPV17L, WTIP, NEMF, CCDC90B, NPIPB5, RBM25, NEK10, RPS6KA5, CCDC171, FLRT2, TPCN2,
OPRD1, UNC79, ARID4A, CCDC66, CSMD1, CNTNAP3B, CAPS2, POU5F2, EML6, UBE3A, SRD5A1, DMD, GPS2P2, SMG1, FAM153A, CATSPER2, DYNAP, AACS, TBC1D32, CCDC180, TMC2, MFAP1P1, AC024560.3, GOLGA8A, OR4A14P,
HSD17B2, SNTG1, EYS, CTCFL, EFCAB6, DNAJC10, CDC42BPA, ALG11, RP11-484L7.2, ERC2, ANKRD12, DLGAP2, PLEKHA5, POLR2J3, ZNF736, PIAS2, RP11-12A20.7, HYDIN2, CPLANE1, ANKRD30BL, NTRK3, CACNG8, ANKRD30B, CPN2, CHD5,
SLC22A24, SLC14A2, PCLO, NOS1, BMS1P1, ORC4, PPIP5K2, RP11-307A17.2, RGPD5, WHAMMP3, UNC80, AGBL4, CCDC82, ZNF334, PDE6A, RP1-76C18.1, CEP290, MTO1, ASPA, AP000769.1, SPICE1, SLC16A7, MYORG, DELEC1, SPINK9,
CTD-2554C21.2, LDHAL6CP, TCF4, LUC7L3, SHC4, NAV3, ZNF382, COL24A1, CCDC57, FTO, ACSM2B, TAOK3, PATE2, GRM7, GSTO2, SLC22A8, RP11-526A4.1, HTRA4, IMPDH1P11, REV3L, GOLGA6L5P, APOL6, DGKA, USP17L2, ZNF519,
ZNF670-ZNF695, C8orf34, CYB5R5, ANKRD20A19P, RP11-568K15.1, LHFPL5, SNX18P4, CH17-472G23.4, SKINT1L, SREK1, RUFY2, AC008565.1, HECW1, GOLGA8B, EFCAB3, R3HDM1, HLA-F, AC026369.1, TBC1D8, SSX3, C4orf50, CRACR2A, DNM1P51, SYT15, USP17L11
